# regulation of cell death (GO:0010941)

Organism: Caenorhabditis elegans
Source: WormEnrichr library GO Biological Process AutoRIF Predicted zscore
Set type: genes predicted for the term from their co-expression with genes already linked to it

Genes (200):
ceh-20, cbp-1, sod-4, F53C3.6, unc-84, fbxl-1, mnk-1, nhr-49, atg-2, Y95B8A.6, flcn-1, pmk-2, nhr-46, unc-16, T12A7.2, obr-3, R06C1.6, F18G5.6, R02F2.1, cdc-14, pes-4, tps-1, dsh-1, somi-1, ptp-3,
tmyb-1, R05G6.10, Y66D12A.24, dmd-7, toca-1, pqn-53, mig-38, hpk-1, frm-1, ksr-1, nra-3, F57G12.1, C46H11.10, clp-4, lgg-2, tex-2, aex-3, ags-3, ZK355.2, mef-2, Y54G2A.26, pqn-18, F54B11.5, nhr-274, magi-1,
R04E5.8, frm-7, rgs-6, ippk-1, bam-2, let-526, dip-2, F58D5.5, scd-1, ldb-1, ndrr-2, gid-2, lin-59, ain-2, epg-9, C17H11.6, unc-51, miz-1, Y57G11C.18, rcan-1, F26F12.3, C13E3.1, skr-19, K10C3.4, T28B11.1,
puf-9, hif-1, acl-12, let-60, nosr-1, csnk-1, zfp-1, ogt-1, mfb-1, ckk-1, daf-5, F41C3.8, sup-12, F21C10.3, Y43F8C.3, T01D3.3, ztf-22, rho-1, hda-4, sup-37, daf-3, K09F5.6, ehs-1, svop-1, camt-1,
nhr-19, C16H3.3, nlr-1, B0507.2, M03C11.1, T28B8.1, F26G1.2, C05E11.3, B0546.4, gpb-1, cle-1, W06H8.6, afd-1, hmr-1, plpp-1.1, Y44A6C.1, rab-7, olrn-1, gpcp-1, pkc-1, C29H12.6, din-1, M163.1, K09F6.9, lin-66,
dct-1, dpy-21, unc-34, sma-9, daf-1, nhl-3, pptr-1, hlh-30, M01H9.3, hil-1, scrm-1, daf-19, sea-2, daf-16, C33D9.6, cst-1, let-607, nex-4, aakg-4, pmk-3, F33G12.6, kal-1, sqst-1, vab-3, nhr-4,
sipa-1, siah-1, Y54G2A.11, epc-1, rgs-1, F10E7.9, rga-6, egl-27, mig-10, nhr-3, nnt-1, grk-1, F57A8.1, F38B7.3, ncl-1, mdt-15, nep-26, toe-4, wnk-1, ZC443.3, Y39G10AR.11, ckr-2, C32F10.4, unc-73, F28C1.3,
zfp-3, F54C8.6, nhx-4, mgl-1, DH11.5, atf-7, epn-1, pef-1, ham-2, T19C3.4, kpc-1, pac-1, nhr-88, dpy-27, Y97E10AR.1, F20C5.6, pqn-41, M02E1.1, magu-2, vhp-1, mbk-2, unc-108, dmd-6, nhr-1, C35E7.4
